GO term: tRNA (guanine(18)-2'-O-ribose)-methyltransferase activity
Species: Arabidopsis thaliana
Database: Gene Ontology annotations
Description: Catalysis of the reaction: S-adenosyl-L-methionine + guanosine 18 in tRNA= S-adenosyl-L-homocysteine + 2'-O-methylguanosine 18 in tRNA + H+.
Identifier: GO:0141100
Synonyms: tRNA (guanine(18)-2'-O-)-methyltransferase activity; tRNA (guanosine(18)-2'-O)-methyltransferase activity
Parent terms: is a tRNA (guanine) methyltransferase activity
Aspect: molecular function
Evidence codes: IEA electronic annotation

Genes annotated directly (1):
- AT4G17610 (tRNA/rRNA methyltransferase (SpoU) family protein): enables, IEA
